Organism: Homo sapiens
Source: Harmonizome dataset MotifMap Predicted Transcription Factor Targets
Set type: transcription factor
Association: target gene-transcription factor associations predicted using known transcription factor binding site motifs
Measurement: association by computational motif search

Genes (1696):
TSPAN13, UTP15, LYPLAL1, SLC1A1, COMMD3, VWA3A, CEACAM1, CRIPTO, GDF5, ITGB3BP, TBC1D10C, GCNT2, PRDM1, ABCD4, SCARNA21, ARHGEF38, CX3CL1, PTK2B, FKBP15, ABCE1, ASTN1, NIPAL2, MAN2B1, H2BC18, BCL2L2,
COQ9, OSR1, ABCA4, PIK3CG, SPINT1, RIMS1, ACE, IGSF9B, ATP13A5, CCDC88B, MYBPH, CENPP, MYO5A, CAPN2, USP11, IL1RN, SERPING1, TGFB1, LINC00640, MIR3119-2, PIAS2, CCL21, MID1, AGAP2, MIR5693,
CER1, WDTC1, FAM120A2P, MRPS18B, TACC2, PRMT2IP, SNHG28, CD3D, ZSWIM8, GPR34, VAMP1, IFNGR1, COMMD3-BMI1, FABP6, HOXC12, TSSK4, CAB39, VPREB3, RAB4B, GRAMD2B, BAHCC1, GOLM2, RCOR1, ACMSD, SLC5A6,
NRXN3, NACA, NHSL3, NKX2-1, SLC44A4, CREB5, PCK2, SETBP1, NEURL3, SPTBN1, COPZ2, LIPK, DGAT2L6, C6orf58, TINAG, FLJ42393, SGK3, TOP1, MYO16, TMEM232, LOC100506713, AP1G1, ZSCAN20, STAT1, TIMELESS,
MIR3652, LOC145474, RGS3, IK, AGFG2, DKFZP586I1420, KRT2, FAR2, SLC38A1, ME3, PDE4DIP, CYP4X1, ATXN7, TENM4, FMNL3, FRAS1, TSPAN8, MIR10A, EPS8L2, TSGA13, CHN2, HSD17B4, CD86, APOA5, DENND2B,
GRIK2, STARD3, CYP27B1, GAREM2, ITPRID1, LINC03103, TPM1, ANKRD13B, LOC100506499, APBB1IP, CA14, STAT5B, GRM1, TBR1, TPP1, ZIC4, SPAG4, EFNB1, CDK15, GFAP, MYO1A, CEP128, PTPRD, PPP1R3F, HEXB,
BARX2, METTL27, MYO1F, RNF186, CNTROB, GIMAP4, C16orf46, SOCS4, NUMA1, DUOXA2, RNF43, CALHM1, STARD3NL, ITGB1BP2, CLTA, MIR206, FKBP1A, NCK1, HPS5, ESAM, BNIP1, ADAM15, NCF1B, TBC1D13, ETV3,
MIR3126, ANO4, SPSB1, OSBPL3, MGA, C4BPA, ZFP36L2, ATN1, ABCD1, CD19, ADRA1A, LAPTM4B, PSEN1, TMEM131, OPRM1, CCNT2, KYNU, PTCD2, NDST1, IKZF4, SGIP1, MAPKBP1, ATP6V0A1, ERI2, LYPD1,
SNORD81, ZNF219, TNFRSF19, CDCA3, FYB2, SLAMF1, DTNA, CHMP5, DNAH6, TMTC2, MIR497, EFCAB5, CDK5, DELE1, RAB5C, TMPRSS13, NPM3, BRIP1, TMEM79, SCAF4, GPX2, PRKG1, IL20, R3HDM1, AGMO,
UNC5CL, MAP3K19, TEAD1, POU2AF1, CIAO1, ALG3, MSH5-SAPCD1, FOXG1, FOXJ1, TOR3A, EPHA1-AS1, TMEM219, TAF6, CHRNA1, TRIM46, ACVRL1, ST6GALNAC1, EVL, DLX5, FAM13A, HIBADH, KCNC1, PSMB8, MOXD2P, UGP2,
CNNM1, MPP3, PCSK5, FAM110A, HOXA1, SPDYA, TXNRD1, TSPAN1, C1S, DVL3, MIR208A, DAB2IP, IGSF1, CD109, DCP1B, NAALADL2, EIF5B, C1D, BFAR, VSX2, LOC283692, SPA17, PTGS1, GLB1L, MSL1,
TMEM9B-AS1, STAT5A, LINC00692, GYG1, ANKDD1A, SERPINE3, TROAP, LOC730102, LMNA, SAMSN1, AQP1, GPAT3, STK16, QSER1, MBD1, GEM, S100A1, EMC9, PDE4B, USP36, FXR2, HOXC10, NPY2R, GABRA6, THSD4,
TLX1, MIR4276, FAM89A, DOCK2, SLCO2A1, EPHA2, SCP2, MCM7, MIR5579, PREB, PRRT2, CORO1A, MIR22HG, HSD11B2, PSD, DUSP7, C11orf42, FNDC3A, SMARCD3, MIR877, APOA2, CGN, CTNNBL1, SLC4A4, TMEM43,
CDH11, LOC340074, PLEKHG7, ECM1, MAP3K5, HCLS1, UCP3, PRDM8, PDK2, NEDD8, CMTM7, ETS2, BLZF1, COQ10A, SIPA1L1, NOP9, SLC4A7, SPAG5, DOCK8-AS1, TLCD3A, TYROBP, DLGAP2, SNRNP70, LOC221122, FCRLA,
FAS, CDC50CP, LTB, EGFLAM, BMAL1, RBMS2, LONRF3, STIMATE, CHD9, ZNF518A, LRRC17, KRT36, LCK, TMEM72, KMT2B, CLIC4, LOC400620, MIR128-2, KANK2, ZNF488, MIR3167, KHNYN, SARNP, MSN, LOC100288911,
MIR376C, MYO3B, DPF3, XIRP2, FLT1, PHACTR3, TSPAN33, CFAP70, HTATSF1, IST1, CD52, MIR5002, VASP, CACNA1C, SGMS1, TMEM208, TMEM106C, SLC6A2, ESYT1, RNF182, CERCAM, GOLGB1, LAMB2, DYSF, MYO15A,
KIRREL3, KIAA0586, LOC100506321, ARHGEF11, LIN28A, PIAS1, MIR150, BRD8, MAP2K6, SEC16B, MIR1468, TGM6, GAS2, NFASC, TAS1R1, YAP1, GPC6, TRPM3, FCGR2A, ZSCAN25, MESP2, CACHD1, TJAP1, LINC00339, DCSTAMP,
SNORA63, LARGE1, ANKHD1, HOXB1, MAGED2, FREM1, DTX3, P3H1, UBN1, MIR4658, CLLU1, RAB25, GPR50, DPAGT1, TSLP, TMEM151B, MEIS1, MIR5698, CSNK2A2, MAGEH1, PPIP5K1, SEMA4A, ZFP57, RTN4RL2, SESN2,
NUP62, XPNPEP2, LYN, PIGC, MIR4685, PPT2-EGFL8, IL1R2, TUG1, AUH, MIR4706, PLA2G2F, PDE1C, TRAPPC14, MIR2355, SERTAD1, SHPRH, TMPRSS4, NF1, DNAI1, WDR31, SMARCD2, CNOT3, CDK2, MIR548AS, ITGAX,
TRAK1, FRMPD1, WNT16, ADD2, PTRHD1, FMN2, TTYH2, ARHGEF12, RACGAP1, CHMP4C, LOC375196, CHCHD7, ZNF407-AS1, EIF2B3, ATP5F1B, RPL23AP32, UNC80, RTL9, SLITRK5, RAB33B, ZNF346, SOS1, RP1, WDR82, CEBPG,
PPP1R17, ACOT11, LOC100289473, PIK3CD, UQCRQ, NFKB2, MIF4GD, ARHGAP9, EIF2B4, PKN2, GPR176, HOXA10, LTBR, PRELP, FES, NT5C1B-RDH14, POU2F2, MIR4272, UCN2, TTC21A, VARS2, MIR4319, GPR84, LOC388813, HCAR2,
CH25H, RBM23, RILP, TRIM41, FETUB, MEGF10, DALRD3, ALKBH3, MMP14, MRPS5, TMEM53, C2CD3, TSC1, NFIX, PRKCH, KANSL3, ERBB3, ST8SIA2, ECE2, MIR135B, SLC7A8, AVEN, NAV2, FKBP5, TTLL11,
PACS1, MIR139, AZI2, CCDC200, HYI, FAM217B, KDM5C, TLL2, WWTR1-AS1, DEF6, PARP6, LDLRAP1, CPB2-AS1, TUBA4B, ACTR1A, TMEM87A, SLC3A2, GPR39, SPRR3, CREB3L2, MORF4L2-AS1, CHURC1-FNTB, MARCHF4, LRP10, KCNH6,
ATP6V1A, MTMR11, PAX2, LINC00856, MDH2, SLC17A7, DHRS11, SPAG7, CYP2J2, TPH2, CHST9, TLN2, ANKRD44, GNPTAB, COASY, HINFP, PTPRA, SMG1, MIR3185, SP7, MLEC, HTR3B, TCEAL1, ILK, COPS7B,
HES3, MIR4728, RASGRF2, KY, ERBB4, NAGS, SYNE2, KCNQ5, GMPR, NOSTRIN, CSF1, DYNAP, HECW1, MVP, OR9Q1, IKZF2, FGFR1OP2, TTC22, HPS1, PATL1, EFR3A, EVI5, SMAD1, NFATC3, CDK4,
UTP11, MAD2L2, STAC, MAP1S, SRRM4, REEP2, CCNO, PPARGC1B, SLC25A32, MIR135A2, C15orf62, RPAP1, MYH6, BICDL1, MIR4318, TTPAL, CDK16, AGBL1-AS1, FEZF2, SQSTM1, RBM28, THPO, CIROZ, B2M, ST6GALNAC5,
NCF4, MCM5, LMO7, TDP2, SCUBE2, PLCB1, DDB1, MIR26A1, PITX2, GRIK4, NCOA4, TMC2, TWIST1, WDFY4, L1CAM, ABCC8, TMCC2, SIGLEC15, GCN1, MYT1L, PPFIA4, TNFAIP8, GALNT17, CCDC137, DEPDC5,
RABGGTA, DUSP6, PHACTR2, TOGARAM1, CPEB4, PRKCE, DIAPH1, PA2G4, PLEKHS1, PTK7, CCDC32, MIR618, RIMS3, RARA, WDR55, TNFSF13, CRYBA1, UTP23, AGBL1, GABARAP, DNAJC6, P2RX1, ZNRF3-AS1, SLC4A1AP, CAV2,
SMG7, FOLR2, SERPIND1, NKIRAS2, TNR, KDM1B, KCNIP2, FOXO3, DOCK10, CLUL1, H1-4, OR51T1, PCOLCE-AS1, ANGEL1, NEDD4L, TREH, PPIG, IP6K2, MIR100HG, UTS2B, KCTD19, PLA2G4A, VAMP5, OR3A1, FSTL1,
DOP1A, THBS3, ART4, IGFBP7, MARCHF8, MCRS1, IFNB1, LIMS1, CD53, LRRC10, SLCO5A1, TMSB4X, MYG1, RABGAP1, STAMBPL1, STAP1, PCED1B-AS1, FZD8, LINC00536, TEX12, CBX6, IL10, MIR4646, PRR5L, F3,
VSIG2, RBM38, H1-9P, EVA1A, TMEM160, GRID2, NME1-NME2, FAM221B, TACR1, USP20, TP53BP1, STRIP2, APLF, SST, ARFIP1, MIR3911, SEZ6, EGR3, CMTM2, SLC44A3, PPRC1, TLL1, TEX41, GRIK5, ANKRD40,
KMT2A, ARHGEF4, PLPP7, P4HTM, NHEJ1, CHD3, UROD, ISL1, ZDHHC8, KIAA0930, ANKRD13D, IFT172, CCDC171, CACNB3, MIR4439, ENHO, FKRP, PRSS56, CCAT1, SGCA, NAV1, IL11RA, MIR218-2, MS4A14, MLLT6,
SNCG, SLC24A1, CACNA1G-AS1, PIAS3, TBC1D7, GKN2, LPCAT2, DDX31, MPDZ, MCU, UBE2Q2, HYAL1, SLC9A9, ZNF462, BAP1, AP3M2, VTN, LMO1, APOBEC2, INTS3, CIMIP2B, PGAP2, BPI, TET3, BNC2,
EEF1G, ERC2, PLPPR1, SIRPA, TAOK2, RAC1, ACOD1, HIPK1, CXCR5, ECEL1, ARHGEF28, SGK2, GAS2L2, NPC1, CCDC149, MICAL2, RBFOX1, SEMA3G, CRTC2, TTN, ZEB1-AS1, OR3A4P, PTPN13, CNOT2, PPP1R1B,
MAP2K3, TSPOAP1-AS1, DHX35, COPS6, CNTRL, GCNT3, NHS, CLDN12, SAMD4A, FAM168A, IRAK4, TMEM35A, EGFL8, SNN, RAPGEF4, CNTF, SERPINB7, FGFR1, MARCHF9, CHPF2, LINC00343, MIR647, PLIN2, TOMM6, NR1H4,
PSMC3IP, APC, VIPR1, TLE1, PENK, LIN7A, KPRP, TTC23L, CLK3, LCE6A, ZNF513, GCKR, MIR623, THRB-AS1, FLRT2, MED15, MAPRE3, RETREG3, ATP12A, SHMT2, IGFBP6, GJB1, SYTL1, CATSPER4, CLEC16A,
REST, OTOA, HOPX, TNFRSF11A, PDE1A, CERS2, NELFE, FAM81A, DDAH2, TNFRSF1A, DOC2A, RDH5, KIF5A, MAST2, NHERF2, MIR3938, IL16, KCNAB1, PLEKHA6, OR13F1, SLIT2-IT1, ATG7, DCAF5, PRR15, GRIA4,
CD226, TAF2, WASF1, CNRIP1, AMPD2, LRRC38, TMSB10, SNORA70C, LINC00309, DEXI, CDKN1A, DPP3, ZSWIM6, DGKZ, POLI, DNAJC14, EIF2S3, EPHA1, TTLL5, USP35, KIAA1217, KCNMB4, MIR1208, PRUNE1, BLTP2,
SLC35B1, GATA4, TRIM68, NKX2-2, RBMS3, HOXC13, KANSL1-AS1, RBM25, BACH2, NTN1, KCNK6, TRIM2, CLDN11, DMC1, SPTLC3, LPO, EDC4, INCENP, BDH1, TMEFF2, POU2F3, UBR4, KCND3, CATSPERT, RPAP2,
IGFBP2, RPL34, PGAP4, CDH23, DOK7, ARID1A, HAVCR2, MOB3C, MIR4733, ENPP2, NFE2L3, DIAPH3, SLC22A7, PLCG1, MYO6, PLEKHA7, EIF2B2, HRK, CERS6, LHX6, FAM149A, ABCA1, SHF, PEX11B, TEX14,
DUSP5, FBRS, MIR122, CD3E, SFMBT2, FSIP2, FAM229B, B3GALT1, SPRED2, TGIF1, PTPRB, DIMT1, CCDC85A, ANGPTL2, HTR1D, LINC00520, TMEM74B, SEMA3B, EIF2D, CD207, FAM110D, EIF4EBP1, DAPL1, PMFBP1, AHCYL2,
IPO5, MIR4282, SPINK9, RAPGEF5, MIR1282, ABCC10, EPG5, PBX1, NRAD1, ATP2B4, RPS6KA1, SEC61A1, LRTM1, LOC100507346, PDZD2, GNG12-AS1, ABHD14B, KCNJ1, PRSS36, ARMCX5, RARG, DOCK5, CHGA, LOC388849, NAA30,
ZDHHC5, CSAD, C1QTNF7, STX3, ING4, TCEA3, ATP5MG, BEND6, MIR3618, PIP4P2, RNASE10, ST6GALNAC3, MIR1182, GNB2, ORC4, CEP164, PER1, CCDC33, TREM1, TFEB, TANC1, RSKR, HECTD4, FEZF1-AS1, ZNF335,
TNIK, ST3GAL4, GARIN2, PPP3CB, DGAT1, CEBPA, IRF2, MYO10, RUNX1, KAT5, UBE2D2, MIR7-2, SLC4A1, SLC50A1, MACF1, GRN, ELMO2, SNCB, SULF1, RHOH, SLC35F5, DMBT1, RASA1, MIGA2, SPRR4,
SALL4, ANXA4, DNAJB9, DRC12, DUSP11, PDLIM2, COG4, MS4A7, FLII, ARHGEF10L, HSD17B10, MBD2, PAX9, POLR3GL, SMARCAD1, MFSD2B, INPP5K, PLEKHG1, MLXIP, LIN28B, HOXC4, KCNB1, TRAPPC3, SHROOM3, LEF1,
SLC16A7, ASB9, SCARNA16, GPR162, NIN, MAPRE2, NLRC5, PEBP4, CLEC4D, SYCE1, ABLIM3, MYOZ3, RPGRIP1L, BMX, RAB8B, PLXNA4, DESI2, EXOC1, LARGE2, BTK, MIR3918, BLVRB, MIR4517, FAF1, PHEX,
TIAM2, ARID3B, MYO7B, SLC27A3, TCF4, TMEM273, MED23, IDH3B, PLEKHA5, GPC3, CDH26, LINC03040, SLC40A1, LEAP2, KCNMB2, R3HDM2, SNX11, RIPK3, AAMDC, GPNMB, ADCYAP1R1, NME1, MAGEB5, AGTPBP1, RGS7BP,
BSN-DT, LIPE-AS1, SFXN2, TLN1, EIF3D, ADORA3, PRR16, WNT3, PAK3, EFR3B, CYB5R4, MTA3, KCNMA1, PIANP, ARHGAP10, MCAM, ACSL5, DOCK11, RIPOR2, PDE7B, SKIC8, CDC14A, CTXN3, LRTOMT, PDZRN4,
RBM14-RBM4, ZNF385B, SEMA4B, THOC7, TMIGD1, STAG3, LHFPL2, TCTA, SRI, GPR137, UBE2R2, VAC14, LOC100130691, MUC21, THADA, ATRNL1, TMEM182, ANKRD34A, TEX26-AS1, GDI1, AKR1C6P, ESPN, COL27A1, MBNL2, NT5C1A,
WNK4, KRT78, MMP9, NHERF1, TOR4A, SYNPO2L, MMP19, CABP1, DENND1B, YIF1A, TMEM74, LPCAT4, ALG8, COL16A1, IKZF3, CADPS, AATF, DHX58, PNLIP, LOC541472, SERPINC1, PCDHAC2, TMEM178A, SPN, ANKS1A,
RBM3, NOD2, KRTAP13-3, GRID1, MIR5187, SSH1, GHR, ZBTB16, DLG2, AFF1, NPR2, PCLO, MIR1471, CSPP1, NIPAL4, GBA2, NXF3, STMN2, CARMIL1, PPFIA3, CACNA1E, CSRNP3, PKN1, SLC12A1, CNTN6,
ATXN7L1, SP6, MROH2B, TNS1, OTUD5, FRY, SAR1A, MIR1178, PCDHGA6, PI4KB, CMA1, CORO1B, RAMAC, ITGAE, MYL12A, HYOU1, CHTF8, CNTNAP5, SDHAF2, SCHIP1, SYN1, TRIB1, TRAC, CSF2RB, HS3ST1,
KLHL33, PPP1R12B, PILRA, HARBI1, SCN11A, TNN, CTNND1, CHD6, KIAA0894, MAP3K13, ARTN, PAPPA, PRR9, FMNL1, F9, ENY2, SOX2-OT, BATF, RABL3, C2CD2L, PLP1, NFATC2IP, HEPHL1, MYLK, ATXN2L,
ADCY10P1, TUBGCP6, ZFAS1, DOCK1, MIR4729, GRIA1, ALX1, RIN1, NABP2, HLA-DMB, SYT14, DNAI3, SLC37A2, CNN1, HSD17B2, BDNF-AS, TYR, CAMKK1, CSNK1G1, CD1D, TRAM2-AS1, CDH1, MRTFA, GFOD2, MIR196A1,
KCTD16, GOSR1, ECHDC2, APLP2, CLVS2, FGD6, NOVA1, RTN4, DNAJC16, IQGAP2, MIR4793, SLC7A3, UPB1, ATXN1, EXT1, PFKM, GJA9, CD68, SPATA21, KLHL3, AGPAT1, FGF7, GRM8, PCDHGA5, HOXB-AS1,
OARD1, ASIC4, OLMALINC, PLEKHH1, KANK1, SCARB1, GRIN2B, GASK1B, MIR190B, DNMBP-AS1, BCKDK, RORC, TRPV6, MAPK10, PKHD1, DLG3, UBASH3B, MIR324, FAM120A, SYT1, TNIP3, PARD3, WIPF1, SYNDIG1, USP21,
PIK3C2A, RASSF8, SYNPO, EPN2, ARL2BP, BCDIN3D-AS1, PLD1, TMOD3, DNAJB2, NLE1, ZDHHC9, THOC2, EAF2, ARID4A, PRKAG2, ACLY, GARNL3, LTBP1, RPS3, PLD3, OBSL1, OS9, SNORA30, CC2D2B, STON1-GTF2A1L,
TRIP10, RAB10, IFT122, SNF8, PML, NLGN3, PKN3, BDH2, SLC35A5, MIP, TECTA, SLAMF6, CISH, PFAS, APOBR, CRTAM, LHCGR, CCNL2, SLC1A5, DUOX1, SRPRA, MFGE8, ZNF608, S100A8, LPAR4,
CRYGC, TSPAN31, SERPINB2, MAEL, MIR103A2, PPP6C, MAP7, LHFPL3-AS1, FLI1, DAPK2, KDR, HRH1, SNORA25, ABCB5, CATSPER2P1, BYSL, TBX2, PANX3, FKBPL, ATP6V0CP3, LGALS1, LOC285692, CLSTN3, SYNPR, PDZD8,
CCND2, ADORA1, KCNK17, SLC25A35, MIR378D2, EXOSC7, LOC100289230, GRK6, HMGCS2, IL6R, FRMD3, NDN, RASSF5, SNX10, ADCY4, MUC1, DCAF6, AKAP13, LINC00934, HOXA7, MIS12, CCNA1, XRCC4, GPM6A, ACTN1,
TMEM234, LRRC28, GTPBP2, MIR4323, PISRT1, PPP1R2, SLC36A2, B4GALT2, LENG8, CFAP20DC, RBM47, UHRF2, CCDC91, DLG5, LIMD1, RUFY3, AIFM1, GIMD1, KCTD2, LRATD2, S100A5, GNAS, PIGT, CD34, IQSEC2,
PLEKHB1, GPR18, KALRN, ORMDL3, METAP1D, CDH20, B3GNT7, TP63, SLC22A23, LIMCH1, TCF7, LINC00629, VTI1A, BIVM, NDRG2, PP2D1, TMEM100, MDFIC, LINC00601, THSD7B, PCDH12, ARHGAP45, B4GALT7, MIR3119-1, SLC10A4,
DNAJC5B, KLF17, MIR641, RBSN, ANKAR, AKIRIN1, PTPRR, FLNB, PSORS1C3, GLRA4, CSF2, MIR1284, GPR151, LINC01549, CCL19, MAP3K9, IZUMO1R, VWA8, OLFML2A, PIGS, NCAM1, MEX3A, DGKH, TNFSF11, DRD2,
ANXA6, CAMK2A, SFRP2, RDH10, RNU6-28P, SEPTIN11, DLGAP3, AREL1, RXFP4, ARSB, ACSF2, HINT2, TENM2, EDA, MKLN1, C6orf15, DHRS1, PHLDA3, ATG16L2, CACTIN-AS1, DNAAF19, RELB, ALDOC, NBR1, MCTP1,
GRAMD1B, SGPL1, EIF2AK4, KCTD12, NCKAP1L, SMAP2, NR2F2, SORCS3, EFCAB7, TEX47, SORCS1, EHF, PRIM2, RIMKLB, PDIK1L, FAM124A, LRP2, RNF183, GDF9, CCN3, RBM14, PBX2, KATNB1, PON3, CEP250,
MYOT, AP5S1, MIR130A, AP2M1, ADAMTS4, MIR3136, FERMT3, SAMD8, SHOC2, SFXN5, QSOX1, NRDC, MIR670, OSTF1, CDON, DHRS12, LINC03122, DZIP1, CLMP, CALD1, WIPI2, EGOT, ASIC1, CHD8, MEA1,
APOD, PTCH1, TAF1, GALK1, KDM6B, MIR2114, PALM2AKAP2, PEAR1, GPT2, PLD5, DTNB, USP19, NFE2L1, SWAP70, GAD1, FAM186B, DUSP10, STK36, CACNA1D, CLXN, RCL1, ARMH3, MIR548A2, NCOA6, CDKN2C,
PHF20, ITGA7, GRXCR2, BCL2, SERPINI1, CXXC5, PLXNC1, SLC51A, STK11IP, BCL7C, ARHGEF39, SLC35A2, ENTPD7, UOX, MYO5C, GP2, DNAJC10, TRA, APOM, CSTF1, KIF5C

Set: PU.1
Spi-1 proto-oncogene. This gene encodes an ETS-domain transcription factor that activates gene expression during myeloid and B-lymphoid cell development. The nuclear protein binds to a purine-rich sequence known as the PU-box found near the promoters of target genes, and regulates their expression in coordination with other transcription factors and cofactors. The protein can also regulate alternative splicing of target genes. Multiple transcript variants encoding different isoforms have been found for this gene. [provided by RefSeq, Jul 2008] (NCBI Entrez Gene Database, 6688)
